coffin-siris syndrome
Homo sapiens, Harmonizome dataset DISEASES Text-mining Gene-Disease Association Evidence Scores

A genetic disease that is characterized by underdevelopment of the tips of fingers or toes, underdevelopment or abscense of finger or toe nails and developmental disability. (Human Disease Ontology, DOID_1925)

Set type: disease
Association: gene-disease associations from automated text-mining of biomedical literature
Measurement: association by text-mining

Genes (17):
- ARID1B (AT-rich interaction domain 1B)
- SMARCE1 (SWI/SNF related BAF chromatin remodeling complex subunit E1)
- PHF6 (PHD finger protein 6)
- ARID1A (AT-rich interaction domain 1A)
- CPED1 (cadherin like and PC-esterase domain containing 1)
- SMARCB1 (SWI/SNF related BAF chromatin remodeling complex subunit B1)
- SMARCA4 (SWI/SNF related BAF chromatin remodeling complex subunit ATPase 4)
- TBC1D24 (TBC1 domain family member 24)
- BANF1 (barrier to autointegration nuclear assembly factor 1)
- SMARCA2 (SWI/SNF related BAF chromatin remodeling complex subunit ATPase 2)
- SOX11 (SRY-box transcription factor 11)
- LAX1 (lymphocyte transmembrane adaptor 1)
- FAM3C (FAM3 metabolism regulating signaling molecule C)
- WNT16 (Wnt family member 16)
- ADNP (activity dependent neuroprotector homeobox)
- NIPBL (NIPBL cohesin loading factor)
- PAX6 (paired box 6)
